excess maternal pronucleus early emb WBPhenotype:0001165
Caenorhabditis elegans, WormEnrichr library RNAi Phenotypes WormBase 2018

Set type: genes associated with a phenotype

Genes (37):
- ostd-1 (Dolichyl-diphosphooligosaccharide--protein glycosyltransferase subunit 2)
- rnr-1 (Ribonucleoside-diphosphate reductase large subunit)
- knl-3 (Kinetochore NuLl)
- klp-16 (Kinesin motor domain-containing protein)
- cin-4 (DNA topoisomerase-like protein cin-4)
- mesp-1 (MEiotic SPindle)
- mei-1 (Meiotic spindle formation protein mei-1)
- dad-1 (Dolichyl-diphosphooligosaccharide--protein glycosyltransferase subunit dad-1)
- eif-4A3 (RNA helicase)
- sart-3 (Spliceosome associated factor 3, U4/U6 recycling protein)
- tom-1 (Lethal giant larvae homologue 2 domain-containing protein;V-SNARE coiled-coil homology domain-containing protein)
- mei-2 (Meiotic spindle formation protein 2)
- F33D11.10 (RNA helicase)
- cyb-2.1 (G2/mitotic-specific cyclin-B)
- nud-1 (Nuclear migration protein nudC)
- cpsf-4 (Cleavage and polyadenylation specificity factor subunit 4)
- nxt-1 (NTF2-related export protein)
- cyb-2.2 (Cyclin N-terminal domain-containing protein)
- ify-1 (Securin-like protein)
- zyg-11 (Early embryogenesis protein zyg-11)
- lin-5 (Spindle apparatus protein lin-5)
- ndc-80 (Kinetochore protein ndc-80)
- aspm-1 (Calponin-homology (CH) domain-containing protein)
- mtr-4 (mRNA transport homolog 4)
- cdc-25.1 (M-phase inducer phosphatase cdc-25.1)
- klp-15 (Kinesin motor domain-containing protein)
- puf-11 (PUM-HD domain-containing protein)
- fars-1 (phenylalanine--tRNA ligase)
- cye-1 (G1/S-specific cyclin-E)
- puf-3 (PUM-HD domain-containing protein)
- K08E5.1 (uncharacterized protein)
- K06A5.2 (DUF389 domain membrane protein)
- syf-1 (Pre-mRNA-splicing factor SYF1)
- top-2 (DNA topoisomerase 2 top-2)
- rpa-1 (putative replication factor A 73 kDa subunit)
- cyb-1 (G2/mitotic-specific cyclin-B1)
- sds-22 (Protein phosphatase 1 regulatory subunit SDS22 homolog)
